Organism: Homo sapiens
Source: Enrichr library Enrichr Submissions TF-Gene Coocurrence
Set type: genes that most often occur with a transcription factor in gene lists submitted by users
Resource: http://amp.pharm.mssm.edu/Enrichr

Genes (299):
LHX6, EMX1, SIX2, LHX4, TFAP2B, AJAP1, ESRRB, ALX4, DPYSL4, CRTAC1, SCRT2, PAX2, CBFA2T3, FEZF2, TFAP2A, HHAT, NHLH2, SLC32A1, PCDH8, SOX1, NGFR, TFAP2C, TCF7L2, S100G, ONECUT2,
MEGF11, CBLN1, NEUROG2, PTF1A, LEF1, NFIA, ONECUT3, FOXD3, MYOD1, TRPM2, RUNX1T1, IGSF21, NKX62, NRN1, GAD2, DLX1, ZFHX3, SLC6A2, NTRK2, NPTX1, UNCX, DMBX1, FOXP2, KCNMA1, NR5A2,
SKOR1, NPTX2, LGALS12, OTP, TBX4, SEZ6, RYR2, NRXN2, VSX2, CACNA1A, HOXD9, TBX5, LHX5, TBX21, PRMT8, CARTPT, SCRT1, ELAVL2, LHFPL3, PRDM1, CAMK2N1, HAND1, CUX2, ESRRG, POU3F3,
TRIM67, COL2A1, PAX3, ANK1, ASIC2, HOXD10, NPAS3, PHOX2A, SATB2, OLFM1, CADM1, GABBR2, BHLHE23, SOX6, LMO1, TLX1, FOXG1, TWIST2, POU4F3, LOXL2, SHANK2, NRXN3, KCNC3, RBFOX3, SIM2,
SORCS3, TMEM132E, PROX1, DLGAP2, GRIK3, TBX2, GBX2, PLD5, TBR1, RUNX3, MSX2, HS3ST2, PRDM16, FSTL4, EPAS1, CXCR4, GATA2, PRDM13, INSM1, DRD2, POU4F2, NXPH1, CPLX2, DPP6, CNR1,
RUNX1, EGR2, NEUROD1, FOXC1, NTM, BARHL1, OLIG3, GFI1, EN1, SHOX2, POU4F1, LGALSL, LMX1B, LHX2, PITX2, SOX17, GALNT14, LHX9, OSER1, SALL3, ELAVL3, BCL11A, ZBTB16, EN2, NR5A1,
FGFR1, JPH3, PITX1, SLC17A6, PTPRN2, MAFB, ALX1, IRX2, CELF4, EOMES, MYT1L, PAX9, VGF, KCNC1, GATA3, ADRA2A, EVX2, BSX, ADCYAP1, CDH22, SOX14, TBXT, VAX1, TTC9B, TMEM132D,
TLX3, CDK5R2, ATF3, MEIS1, NELL1, NKX21, FOXC2, PAX5, ASCL1, BARX2, ONECUT1, PCDHGA5, RORA, RBFOX1, FOXQ1, RFX4, KIRREL3, GBX1, PRRX1, HOXD11, BDNF, KCNK12, NEUROD2, EYA2, PRPH,
PCDH1, GRIN1, RET, BCL11B, LHX3, CRMP1, GRID1, CDH4, SOX11, NEFM, EBF3, BARX1, BEGAIN, VSTM2B, LPAR1, TCERG1L, SYT2, TLX2, TINAGL1, ELAVL4, SYT6, NCOA3, NRXN1, HMX1, PAX6,
CACNA1B, NEFL, GRM4, DISP3, DMRTA2, PRG2, SEZ6L, SV2C, MECOM, CYP26B1, PHOX2B, PXDN, OTX2, LMX1A, PAX7, SOX9, LYPD1, SLIT1, BHLHE22, RELN, CACNA1E, IRX1, TBX15, MKX, NMNAT2,
NR2F2, BARHL2, UNC5A, POU3F2, ALK, ZIC1, ISL1, FOXA1, FOXB1, POU3F1, CDH13, CASZ1, EPHB1, GRB10, GALNT17, PRDM12, PPARG, SOX5, FEV, LHX1, CAMK2B, NR2E1, GATA4, NKX61, ST18,
GSX1, GFRA1, CHD6, TRHDE, FAM78B, WT1, EGR3, EBF1, KIF26A, PTP4A3, ISL2, DLX3, GDNF, EPHA10, SIM1, PCSK2, LBX1, EGR4, EBF2, HMGA2, PDX1, NR4A2, DLK1, HIC1

Gene list: DRGX
